GO term: import across plasma membrane
Species: Bos taurus
Database: Gene Ontology annotations
Description: The directed movement of some substance from outside of a cell, across the plasma membrane and into the cytosol.
Identifier: GO:0098739
Parent terms: is a transmembrane transport; is a import into cell
Child terms with annotated genes: long-chain fatty acid import across plasma membrane (2); amino acid import across plasma membrane (24); carbohydrate import across plasma membrane (17); inorganic ion import across plasma membrane (61); oligopeptide import across plasma membrane (4); cyclic-GMP-AMP transmembrane import across plasma membrane (6); folate import across plasma membrane (3); biotin import across plasma membrane (2)
Aspect: biological process
Evidence codes: ISS sequence or structural similarity

Genes annotated directly (1):
- SLC39A14 (solute carrier family 39 member 14): involved in, ISS

Further genes annotated to more specific terms (112):
- ATP12A (ATPase H+/K+ transporting non-gastric alpha2 subunit)
- ATP1A1 (ATPase Na+/K+ transporting subunit alpha 1)
- ATP1A2 (ATPase Na+/K+ transporting subunit alpha 2)
- ATP1A3 (ATPase Na+/K+ transporting subunit alpha 3)
- ATP1B1 (ATPase Na+/K+ transporting subunit beta 1)
- ATP1B2 (ATPase Na+/K+ transporting subunit beta 2)
- ATP1B3 (ATPase Na+/K+ transporting subunit beta 3)
- ATP4A (ATPase H+/K+ transporting subunit alpha)
- ATP4B (ATPase H+/K+ transporting subunit beta)
- CACNA1C (calcium voltage-gated channel subunit alpha1 C)
- CACNA1F (calcium voltage-gated channel subunit alpha1 F)
- CACNA1G (calcium voltage-gated channel subunit alpha1 G)
- CLTRN (collectrin, amino acid transport regulator)
- DHRS7C (dehydrogenase/reductase 7C)
- HCN2 (hyperpolarization activated cyclic nucleotide gated potassium and sodium channel 2)
- HCN4 (hyperpolarization activated cyclic nucleotide gated potassium channel 4)
- HNF1A (HNF1 homeobox A)
- INS (insulin)
- KCNH2 (potassium voltage-gated channel subfamily H member 2)
- KCNJ1 (potassium inwardly rectifying channel subfamily J member 1)
- KCNJ12 (potassium inwardly rectifying channel subfamily J member 12)
- KCNJ13 (potassium inwardly rectifying channel subfamily J member 13)
- KCNJ14 (potassium inwardly rectifying channel subfamily J member 14)
- KCNJ2 (potassium inwardly rectifying channel subfamily J member 2)
- KCNJ3 (potassium inwardly rectifying channel subfamily J member 3)
- KCNJ4 (potassium inwardly rectifying channel subfamily J member 4)
- KCNJ5 (potassium inwardly rectifying channel subfamily J member 5)
- KCNK9 (potassium two pore domain channel subfamily K member 9)
- KCNQ1 (potassium voltage-gated channel subfamily Q member 1)
- LOC538810 (solute carrier family 2, facilitated glucose transporter member 3-like)
- LRP2 (LDL receptor related protein 2)
- LRRC8B (leucine rich repeat containing 8 VRAC subunit B)
- LRRC8C (leucine rich repeat containing 8 VRAC subunit C)
- LRRC8E (leucine rich repeat containing 8 VRAC subunit E)
- NALF1 (NALCN channel auxiliary factor 1)
- NALF2 (NALCN channel auxiliary factor 2)
- PDZK1IP1 (PDZK1 interacting protein 1)
- RAB4B (RAB4B, member RAS oncogene family)
- SCN5A (sodium voltage-gated channel alpha subunit 5)
- SCNN1A (sodium channel epithelial 1 subunit alpha)
- SCNN1B (sodium channel epithelial 1 subunit beta)
- SCNN1G (sodium channel epithelial 1 subunit gamma)
- SHOC2 (SHOC2 leucine rich repeat scaffold protein)
- SLC12A2 (solute carrier family 12 member 2)
- SLC12A7 (solute carrier family 12 member 7)
- SLC15A1 (solute carrier family 15 member 1)
- SLC15A2 (solute carrier family 15 member 2)
- SLC15A3 (solute carrier family 15 member 3)
- SLC15A4 (solute carrier family 15 member 4)
- SLC16A2 (solute carrier family 16 member 2)
- SLC19A1 (solute carrier family 19 member 1)
- SLC1A1 (solute carrier family 1 member 1)
- SLC1A3 (solute carrier family 1 member 3)
- SLC1A4 (solute carrier family 1 member 4)
- SLC1A5 (solute carrier family 1 member 5)
- SLC22A2 (solute carrier family 22 member 2)
- SLC22A4 (solute carrier family 22 member 4)
- SLC24A2 (solute carrier family 24 member 2)
- SLC24A4 (solute carrier family 24 member 4)
- SLC27A1 (solute carrier family 27 member 1)
- SLC2A1 (solute carrier family 2 member 1)
- SLC2A10 (solute carrier family 2 member 10)
- SLC2A11 (solute carrier family 2 member 11)
- SLC2A2 (solute carrier family 2 member 2)
- SLC2A3 (solute carrier family 2 member 3)
- SLC2A4 (solute carrier family 2 member 4)
- SLC2A5 (solute carrier family 2 (facilitated glucose/fructose transporter), member 5)
- SLC36A1 (solute carrier family 36 member 1)
- SLC38A1 (solute carrier family 38 member 1)
- SLC38A2 (solute carrier family 38 member 2)
- SLC38A5 (solute carrier family 38 member 5)
- SLC39A1 (solute carrier family 39 member 1)
- SLC39A11 (solute carrier family 39 member 11)
- SLC39A12 (solute carrier family 39 member 12)
- SLC39A2 (solute carrier family 39 member 2)
- SLC39A3 (solute carrier family 39 member 3)
- SLC39A4 (solute carrier family 39 member 4)
- SLC39A6 (solute carrier family 39 member 6)
- SLC39A8 (solute carrier family 39 member 8)
- SLC46A1 (solute carrier family 46 member 1)
- SLC46A2 (solute carrier family 46 member 2)
- SLC47A1 (solute carrier family 47 member 1)
- SLC5A1 (solute carrier family 5 member 1)
- SLC5A4 (solute carrier family 5 member 4)
- SLC5A6 (solute carrier family 5 member 6)
- SLC6A1 (solute carrier family 6 member 1)
- SLC6A13 (solute carrier family 6 member 13)
- SLC6A19 (solute carrier family 6 member 19)
- SLC6A20 (solute carrier family 6 member 20)
- SLC6A5 (solute carrier family 6 member 5)
- SLC6A6 (solute carrier family 6 member 6)
- SLC6A9 (solute carrier family 6 member 9)
- SLC7A1 (solute carrier family 7 member 1)
- SLC7A11 (solute carrier family 7 member 11)
- SLC7A3 (solute carrier family 7 member 3)
- SLC7A6 (solute carrier family 7 member 6)
- SLC7A7 (solute carrier family 7 member 7)
- SLC8A1 (solute carrier family 8 member A1)
- SLC9A1 (solute carrier family 9 member A1)
- SLC9A2 (solute carrier family 9 member A2)
- SLC9A3 (solute carrier family 9 member A3)
- SLC9A4 (solute carrier family 9 member A4)
- SLC9A5 (solute carrier family 9 member A5)
- SLC9C1 (solute carrier family 9 member C1)
- TRPM1 (transient receptor potential cation channel subfamily M member 1)
- TRPM2 (transient receptor potential cation channel subfamily M member 2)
- TRPM4 (transient receptor potential cation channel subfamily M member 4)
- TRPV1 (transient receptor potential cation channel subfamily V member 1)
- TRPV3 (transient receptor potential cation channel subfamily V member 3)
- TRPV5 (transient receptor potential cation channel subfamily V member 5)
- TRPV6 (transient receptor potential cation channel subfamily V member 6)
- ZDHHC7 (zinc finger DHHC-type palmitoyltransferase 7)
